GO term: plasma membrane organization
Species: Rattus norvegicus
Database: Gene Ontology annotations
Description: A process that is carried out at the cellular level which results in the assembly, arrangement of constituent parts, or disassembly of the plasma membrane.
Identifier: GO:0007009
Synonyms: plasma membrane organisation
Parent terms: is a membrane organization; part of endomembrane system organization
Child terms with annotated genes: plasma membrane repair (25); plasma membrane phospholipid scrambling (31); T-tubule organization (7); myelin maintenance (18); plasma membrane raft localization (1); plasma membrane raft organization (15); integrin biosynthetic process (1); regulation of plasma membrane sterol distribution (1); plasma membrane tubulation (17); cornified envelope assembly (8)
Aspect: biological process
Evidence codes: IBA biological aspect of ancestor; IEA electronic annotation; ISO sequence orthology

Genes annotated directly (8):
- Fer1l4 (fer-1-like family member 4): involved in, IBA
- Ank3 (ankyrin 3): involved in, ISO
- Osbpl2 (oxysterol binding protein-like 2): involved in, IEA; ISO
- Nherf1 (NHERF family PDZ scaffold protein 1): involved in, ISO
- Sptbn1 (spectrin, beta, non-erythrocytic 1): involved in, IEA; ISO
- Tlcd1 (TLC domain containing 1): involved in, IBA; IEA; ISO
- Tlcd2 (TLC domain containing 2): involved in, IBA; IEA; ISO
- Otof (otoferlin): involved in, IBA

Genes annotated directly: acts upstream of or within, ISO (11):
- A4galt (alpha 1,4-galactosyltransferase)
- Agrn (agrin)
- Cav3 (caveolin 3)
- Crb1 (crumbs cell polarity complex component 1)
- Fat4 (FAT atypical cadherin 4)
- Grxcr1 (glutaredoxin and cysteine rich domain containing 1)
- Large1 (LARGE xylosyl- and glucuronyltransferase 1)
- P2rx7 (purinergic receptor P2X 7)
- Pals1 (protein associated with LIN7 1, MAGUK p55 family member)
- Spta1 (spectrin, alpha, erythrocytic 1)
- Sptb (spectrin, beta, erythrocytic)

Genes annotated directly: involved in, IEA (5):
Baiap2, Baiap2l1, Baiap2l2, Mtss1, Mtss2

Further genes annotated to more specific terms (116):
Ehd2, Iqgap1, Ank2, Ndrg1, Cavin2, Mir138-2, Chmp4b, Flot1, Clptm1l, Abcd1, Fer1l5, Sod1, Degs1, Ano7, Chmp7, Psap, Stx2, Csrp3, Rab3a, Chmp2a, Chmp6, Col6a1, Plscr2, Hdac3, Ptprc,
Smpd1, Akt2, Micall1, Sypl2, Bin2, Epb41l3, Mir138-1, Trip10, Plscr3, Dmkn, Abcd2, Bin3, Cxcr4, Syt7, Ilk, Wasl, Tmem41b, Colec12, Snx33, Ano4, Serinc5, Col5a1, Plscr4, Atg9b, Xkr6,
Plscr1l1, Xkr4, Fnbp1, Plec, Pten, Chmp2b, Ano6, Xkr8, Sgip1, Vmp1, Snx18, Chmp1a, Chmp5, Trim72, Snx9, Arv1, Chmp4c, Arl8b, Akt1, Fa2h, Serinc2, Cav1, Trpc5, Tmem63b, Casp14,
Xkr7, Ube2m, Serinc3, Syt1, Syt11, Fnbp1l, Chmp3, Ano3, Cnp, Stx4, Mafb, Xkr9, Cav2, Bin1, Emp2, Dysf, Cln3, Plscr1, Ano5, Pacsin1, Chmp1b, Atp2a2, Pacsin2, Vdac2, Prx,
Sh3tc2, Ugcg, Plscr5, Myrf, Myh9, Pacsin3, Atg9a, Abca7, Myh10, Sytl4, Whamm, Ano9, Myof, Slc4a1, Clu, Stxbp1
